15195138-Table1
Homo sapiens, Harmonizome dataset GeneSigDB Published Gene Signatures

Study: PMID:15195138
Link: http://genesigdb.org/genesigdb/signaturedetail.jsp?signatureId=15195138-Table1
Set type: PubMedID
Association: gene-PubMedID associations by PubMedID of publication reporting gene signature
Measurement: association by data aggregation

Genes (18):
- SELENON (selenoprotein N)
- SLC35E2A (solute carrier family 35 member E2A (pseudogene))
- FAAP20 (FA core complex associated protein 20)
- CDC42 (cell division cycle 42)
- MTHFR (methylenetetrahydrofolate reductase)
- CAPZB (capping actin protein of muscle Z-line subunit beta)
- MAD2L2 (mitotic arrest deficient 2 like 2)
- MFN2 (mitofusin 2)
- CLSTN1 (calsyntenin 1)
- CAMK2N1 (calcium/calmodulin dependent protein kinase II inhibitor 1)
- FBXO6 (F-box protein 6)
- VAMP3 (vesicle associated membrane protein 3)
- VWA1 (von Willebrand factor A domain containing 1)
- PEX14 (peroxisomal biogenesis factor 14)
- STMN1 (stathmin 1)
- ELOA (elongin A)
- MIIP (migration and invasion inhibitory protein)
- GNB1 (G protein subunit beta 1)
